Organism: Caenorhabditis elegans
Source: WormBase anatomy annotations

Genes expressed here (3):
- ptr-10 (SSD domain-containing protein): WBPaper00031917 | enriched, WBPaper00061340
- inx-13 (Innexin): WBPaper00034741 | enriched, WBPaper00061340
- mls-2 (Homeobox protein mls-2): WBPaper00041013

Genes expressed here: enriched, WBPaper00061340 (296):
acl-11, aff-1, aqp-2, atf-8, atgp-2, axl-1, BE10.4, bed-3, best-13, blmp-1, bug-1, C01B10.11, C01C10.2, C01F1.5, C02F12.8, C03G6.17, C04A11.1, C06E4.2, C07A9.12, C08G9.2, C09B8.8, C09F12.2, C09F5.1, C11H1.7, C11H1.9,
C17G1.5, C23H3.2, C25E10.5, C26B9.3, C26B9.6, C30F12.5, C38C3.6, C43D7.4, C45E5.1, C49C3.15, C49C8.8, C54F6.12, C54G4.7, cdh-3, ceh-31, cepr-104.2, che-14, clc-2, clc-5, clc-8, clp-10, clp-7, col-177, col-9, col-98,
cutl-21, cutl-24, cutl-28, cyld-1, cyp-29A2, cyp-33A1, D2030.12, dap-1, dbd-14, ddo-3, dhs-3, dhsl-4, dis-3, dma-1, dyf-4, egl-38, exc-1, exc-12, exc-7, F08G12.11, F09C6.11, F10E9.12, F11E6.8, F13E9.11, F13H10.6,
F14D7.2, F16F9.4, F20G2.3, F22B7.1, F26D11.1, F26F12.3, F32A5.4, F33G12.6, F35H8.2, F44D12.6, F46G11.2, F47H4.2, F52C9.5, F53B3.3, F53E4.2, F54C8.6, F54D12.2, F55D12.1, F57G12.2, F58E6.11, F59B2.14, F59F5.7, faah-4, fbxb-2, fbxb-24,
fbxb-36, fbxo-11.2, fem-3, flcn-1, fln-2, flp-15, fmo-2, fmo-4, fox-1, frl-1, gcy-22, gegf-1, gly-3, gmap-2, gmeb-3, gpx-5, grl-1, gst-10, gst-21, gst-28, gst-35, gst-5, H05C05.4, hgap-2, hhat-1,
hhat-2, hil-7, his-48, hot-6, hrg-1, hsp-43, hum-2, ifa-1, ifa-4, ifb-1, inx-12, inx-5, K02E10.6, K02G10.5, K09H11.9, K11G9.5, K12G11.6, kcc-3, kri-1, kup-1, lact-2, let-4, let-653, lfi-1, lgc-27,
lgc-33, lgl-1, lipl-6, lpr-1, lpr-3, lpr-4, lpr-6, lron-14, ltd-1, M03E7.2, M03F8.5, M05B5.3, mab-31, madf-1, magi-1, magu-2, mam-8, marc-4, mca-2, mex-3, mfb-1, mnr-1, moc-6, mom-1, mup-4,
nas-13, nex-3, nhr-126, nhr-183, nhr-221, nhr-23, nhr-49, nhr-55, nhr-56, nhr-58, nhr-61, nhr-91, nlp-16, nlp-57, npr-36, oac-46, obr-2, pac-1, par-3, perm-5, phaf-1, phlp-2, pqn-35, pqn-83, pros-1,
ptr-15, ptr-22, pugs-4, R01H10.4, R03A10.5, R05G6.10, R08A2.5, R09A8.5, R11G1.2, rdy-2, scly-1, sdz-33, sdz-6, sel-7, slt-1, snf-3, spig-1, spp-19, sra-32, srd-54, srg-23, srj-38, srlf-1, srlf-31, sru-27,
srx-18, srx-74, srx-76, str-169, suox-1, swt-2, syx-2, T01C8.2, T02B11.6, T03D8.6, T04C12.11, T04C12.8, T05A7.7, T07F12.1, T10B5.10, T13C2.2, T19C3.4, T19D12.6, T23B3.2, T23F2.3, T25B9.12, T27E9.6, trpa-2, tth-1, ttr-15,
ttr-18, ttr-26, ttr-31, ttr-43, ttr-51, twk-16, txt-17, ugt-55, uig-1, vet-2, W03G11.4, W06A11.1, W07G4.8, W09G12.10, wrk-1, Y110A2AL.4, Y12A6A.1, Y20F4.4, Y22D7AL.6, Y32G9B.1, Y34B4A.4, Y38A10A.11, Y38H6A.5, Y40B10A.9, Y54G2A.11,
Y54G2A.26, Y57E12AR.1, Y69H2.3, Y71F9AL.10, ZC412.10, ZC412.5, ZC449.4, ZC449.5, ZC84.7, zfh-2, zig-8, ZK1128.7, ZK131.11, ZK470.14, ZK546.2, ZK563.2, ZK688.7, ZK856.7, ZK896.5, zmp-5, ztf-1

Structure: OLQshDR
Quadrant outer labial sheath
Identifier: WBbt:0004429
Parent terms: is a OL sheath cell; part of anterior ganglion (post); part of OL quadrant dorsal right sensillum
